Compound: ML 10302
Species: Homo sapiens
Database: Probes & Drugs

Targets (7):
- HTR4 (5-hydroxytryptamine receptor 4): partial agonist; biochemical pActivity 8.45; cellular pActivity 8.25
- HTR3A (5-hydroxytryptamine receptor 3A): biochemical pActivity 6.12
- NFO: biochemical pActivity 5.55
- HTR3B (5-hydroxytryptamine receptor 3B): biochemical pActivity 6.12
- GLA (galactosidase alpha): biochemical pActivity 5.0
- CHRM1 (cholinergic receptor muscarinic 1): biochemical pActivity 4.85
- CYP3A4 (cytochrome P450 family 3 subfamily A member 4): biochemical pActivity 4.8
